Compound: EPIGALLOCATECHIN GALLATE
Species: Homo sapiens
Database: DGIdb

Targets (17):
- MMP2 (matrix metallopeptidase 2): TTD
- MMP14 (matrix metallopeptidase 14): TTD
- HGF (hepatocyte growth factor): NCI
- FASN (fatty acid synthase): TTD
- CSF2 (colony stimulating factor 2): NCI
- SQLE (squalene epoxidase): TTD
- TP73 (tumor protein p73): NCI
- CYP3A4 (cytochrome P450 family 3 subfamily A member 4): NCI
- APOB (apolipoprotein B): NCI
- HMGB1 (high mobility group box 1): NCI
- NFE2L2 (NFE2 like bZIP transcription factor 2): NCI
- SLC2A4 (solute carrier family 2 member 4): NCI
- ELANE (elastase, neutrophil expressed): TTD
- GJA1 (gap junction protein alpha 1): NCI
- COIL (coilin): NCI
- ABCC1 (ATP binding cassette subfamily C member 1 (ABCC1 blood group)): NCI
- KCNJ11 (potassium inwardly rectifying channel subfamily J member 11): NCI
